calcium channel complex
Homo sapiens, Gene Ontology annotations

An ion channel complex through which calcium ions pass.

Identifier: GO:0034704
Parent terms: is a cation channel complex
Child terms with annotated genes: voltage-gated calcium channel complex (46); uniplex complex (6)
Aspect: cellular component
Evidence codes: IBA biological aspect of ancestor; IC inferred by curator; IDA direct assay; IEA electronic annotation; IPI physical interaction; ISS sequence or structural similarity; TAS traceable author statement

Genes annotated directly (27):
- AKAP6 (A-kinase anchoring protein 6): part of, IDA PMID:10830164
- ASPH (aspartate beta-hydroxylase): part of, TAS PMID:19403607
- ATP2A1 (ATPase sarcoplasmic/endoplasmic reticulum Ca2+ transporting 1): part of, IC PMID:11402072
- CALM1 (calmodulin 1): part of, IDA PMID:23040497; IEA
- CALM2 (calmodulin 2): part of, IDA PMID:23040497; IEA
- CALM3 (calmodulin 3): part of, IDA PMID:23040497; IEA
- CASQ2 (calsequestrin 2): part of, TAS PMID:19403607
- FKBP1B (FKBP prolyl isomerase 1B): part of, IDA PMID:10830164; IEA
- MCU (mitochondrial calcium uniporter): part of, IDA PMID:23755363; ISS; IEA
- MCUB (mitochondrial calcium uniporter dominant negative subunit beta): part of, ISS
- MICU1 (mitochondrial calcium uptake 1): part of, ISS; IEA
- MICU2 (mitochondrial calcium uptake 2): part of, ISS; IEA
- ORAI1 (ORAI calcium release-activated calcium modulator 1): part of, ISS PMID:31009446
- PDE4D (phosphodiesterase 4D): part of, IDA (part of heart) PMID:16213210
- PKD1 (polycystin 1, transient receptor potential channel interacting): part of, IDA PMID:27214281
- PKD1L1 (polycystin 1 like 1, transient receptor potential channel interacting): part of, IDA PMID:24336289
- PKD2L1 (polycystin 2 like 1, transient receptor potential cation channel): part of, IDA PMID:24336289; IEA
- PRKACA (protein kinase cAMP-activated catalytic subunit alpha): part of, TAS (part of heart) PMID:23507255
- PTPA (protein phosphatase 2 phosphatase activator): part of, IDA PMID:10830164
- RYR1 (ryanodine receptor 1): part of, IBA
- RYR2 (ryanodine receptor 2): part of, IDA PMID:10830164; IDA (part of heart) PMID:16213210; IBA; IEA
- RYR3 (ryanodine receptor 3): part of, IBA
- SESTD1 (SEC14 and spectrin domain containing 1): colocalizes with, IPI with TRPC4 PMID:20164195
- TRPC4 (transient receptor potential cation channel subfamily C member 4): part of, IDA PMID:20164195
- TRPC5 (transient receptor potential cation channel subfamily C member 5): part of, IDA PMID:20164195
- TRPV5 (transient receptor potential cation channel subfamily V member 5): part of, IEA
- TRPV6 (transient receptor potential cation channel subfamily V member 6): part of, IEA

Further genes annotated to more specific terms (45):
- CACHD1 (cache domain containing 1)
- CACNA1A (calcium voltage-gated channel subunit alpha1 A)
- CACNA1B (calcium voltage-gated channel subunit alpha1 B)
- CACNA1C (calcium voltage-gated channel subunit alpha1 C)
- CACNA1D (calcium voltage-gated channel subunit alpha1 D)
- CACNA1E (calcium voltage-gated channel subunit alpha1 E)
- CACNA1F (calcium voltage-gated channel subunit alpha1 F)
- CACNA1G (calcium voltage-gated channel subunit alpha1 G)
- CACNA1H (calcium voltage-gated channel subunit alpha1 H)
- CACNA1I (calcium voltage-gated channel subunit alpha1 I)
- CACNA1S (calcium voltage-gated channel subunit alpha1 S)
- CACNA2D1 (calcium voltage-gated channel auxiliary subunit alpha2delta 1)
- CACNA2D2 (calcium voltage-gated channel auxiliary subunit alpha2delta 2)
- CACNA2D3 (calcium voltage-gated channel auxiliary subunit alpha2delta 3)
- CACNA2D4 (calcium voltage-gated channel auxiliary subunit alpha2delta 4)
- CACNB1 (calcium voltage-gated channel auxiliary subunit beta 1)
- CACNB2 (calcium voltage-gated channel auxiliary subunit beta 2)
- CACNB3 (calcium voltage-gated channel auxiliary subunit beta 3)
- CACNB4 (calcium voltage-gated channel auxiliary subunit beta 4)
- CACNG1 (calcium voltage-gated channel auxiliary subunit gamma 1)
- CACNG2 (calcium voltage-gated channel auxiliary subunit gamma 2)
- CACNG3 (calcium voltage-gated channel auxiliary subunit gamma 3)
- CACNG4 (calcium voltage-gated channel auxiliary subunit gamma 4)
- CACNG6 (calcium voltage-gated channel auxiliary subunit gamma 6)
- CACNG7 (calcium voltage-gated channel auxiliary subunit gamma 7)
- CACNG8 (calcium voltage-gated channel auxiliary subunit gamma 8)
- CATSPER1 (cation channel sperm associated 1)
- CATSPER2 (cation channel sperm associated 2)
- CATSPER3 (cation channel sperm associated 3)
- CATSPER4 (cation channel sperm associated 4)
- CATSPERB (catsper channel auxiliary subunit beta)
- CATSPERD (catsper channel auxiliary subunit delta)
- CATSPERE (catsper channel auxiliary subunit epsilon)
- CATSPERG (catsper channel auxiliary subunit gamma)
- CATSPERH (catsper channel auxiliary subunit eta)
- CATSPERQ (catsper channel auxiliary subunit theta)
- CATSPERT (catsper channel auxiliary subunit tau)
- CATSPERZ (catsper channel auxiliary subunit zeta)
- EFCAB9 (EF-hand calcium binding domain 9)
- FKBP1A (FKBP prolyl isomerase 1A)
- HSPA2 (heat shock protein family A (Hsp70) member 2)
- MICU3 (mitochondrial calcium uptake 3)
- PDE4B (phosphodiesterase 4B)
- SMDT1 (single-pass membrane protein with aspartate rich tail 1)
- STAC3 (SH3 and cysteine rich domain 3)
